Factor: Spt5
Species: Drosophila melanogaster
Database: ChIP-Atlas target genes
Method: ChIP-seq peaks within 1 kb of the transcription start site, averaged over public experiments; at most 1,000 genes are listed

Genes ranked by mean peak score (1000):
shot Cyp6a9 Cyp6a20 FER Dif Best1 Ppa Toll-7 pxb sick kek1 rgn robo2 IP3K1 Tl CG6006 Ugt302C1 CG5455 Msp300 Myo31DF CG6094 alpha-Est10 Hsp70Ab Hsp70Aa fz2
Cyp4e2 edl Thor Lrch CLIP-190 fng InR CG9932 Vps33B Fur1 CG12290 Sema5c fz Esyt2 Cftr CG42663 nclb CG30016 CG30015 Hsp70Bb Piezo Acbp1 AcCoAS CG13917 smash
glec CG5707 Gadd45 RhoL ORY Unc-115a bnl Fatp3 tai Ncc69 CG6126 CG31287 dlp RecQ5 by Ppn raw Hil CG9945 dl bbg mbl nrv1 Pino Sesn
CG46429 Atet GLS Sf3a1 Irc CG14253 kst Drsl6 Drsl1 Mob2 Pepck1 CG45087 rho aus ena Pde11 Tollo spz CG5835 Pvr cic Tpi Mmp1 hdly SNF4Agamma
MED25 Hs6st Rgl Dyrk2 p CG8036 cu EcR cv-c Dscam1 Spn88Ea Oatp74D nkd mtgo p38b CG9008 mfas CG32982 CG10962 CG31038 aop msi ush Idh CG8468
Tep2 vir-1 Idgf6 cora pyd yem Ctl2 GEFmeso CG42697 DIP-epsilon CG13982 CenG1A Eip75B PAN3 CG32486 caps Ae2 emc sgl Paics Ntan1 plum Eip78C for wnd
CG3164 Gbs-70E Gdh spin CG4267 PGRP-LF Cyt-b5-r CG31145 CG17928 ptc Atpalpha cbt KP78b KP78a wgn RhoGAP18B tna Prosap CG1146 blot Spn27A CG34310 CG15097 CG15082 Oat
CG11788 CG10444 Lac Itpr Pdcd4 Meltrin mnd CG31075 SLC5A11 CG8419 Mrp4 Psc Pvf2 Dad Plp ex sli IP3K2 pkaap crp smp-30 jvl wb a E(spl)m3-HLH
Wdr62 Inos GstE12 Df31 CG13252 Glut4EF CG46467 cv-2 Mmp2 Treh Reg-5 LRP1 CG14757 SCaMC unc-5 gem CG46319 pyr scrib alphaTub84B Tailor Prx2 bab2 CrebA Ip6k
Baldspot Trpm CG6293 ps Su(z)2 Traf4 bin3 GstD4 GstD3 GstD2 lbk CG10731 kuz B4 MFS14 kay MP1 MESR3 Rcd2 E23 srp Adgf-A2 Adgf-A Ziz Obp28a
Pdk1 pnt Pde8 Gli CG1927 sra Bin1 spri sdt dally zfh1 AdamTS-A bun Ac76E Gdap2 mfrn Gp93 CG17646 Sam-S PRAS40 CG10165 Mocs1 CG6310 aralar1 Ugt35A1
luna CG11815 CG6333 CG8026 CG45085 SPoCk MRP CG30195 CG2852 ec Ptp10D CG11050 E(spl)mbeta-HLH Itgbn CG42238 CG31710 Fkbp14 sog CG11961 Gale CG3036 oaf Slh LanB2 GstE3
CG30089 Orp8 ken scf Or71a Cyp6d4 scyl cno Pits Svil kibra betaTub60D Sfp26Ad Gpdh1 Hsp70Ba zormin Cyp9f3 CG1092 yuri Ttc7 Ugt35C1 fray Mettl3 KrT95D CG7694
Arc1 stx ras p130CAS Nuak lilli NTPase Indy Mkp3 chinmo Men GILT1 Cortactin AnxB9 Socs36E CG17681 chk CG45092 ctp lama CG46456 Trx2 CG7920 trio siz
CG10581 chn Gel shn ImpL2 CG46460 whd Sarm PH4alphaEFB Syn1 CG7370 Usp47 PRL-1 DnaJ-1 CG46309 chrb CG3376 vimar CG30156 CG17002 CG10433 Wdr92 Prestin Tis11 Fer2LCH
Fer1HCH Idgf3 cact betaTub56D CG7744 Diap1 CG6287 CG10527 CG31705 pum pnr tun RpL26 CG3902 blow Wnt5 rdx sqz CG33090 CG42524 Tsp42Ef Jheh2 CG14207 CG13893 puc
TfIIA-S Pli CG1532 cwo Nrt CG11883 dap Hex-A Tig Fic RpL3 CG6693 CG9743 yellow-f CG7458 tara Cam glob1 osp ct how wake Men-b CG6051 cib
Pkn CG13631 Lasp Dab CG43954 CG42327 Tgi Bcat neur apt Mec2 CG7991 foxo M7BP dnr1 Elp6 Dic1 drn CG9436 CHKov1 mRpL55 cdi ATPsynD vari Samuel
Glt Cipc rdog Reg-2 Tep4 mub Tpst CG46311 Pgk Bacc CG5953 mbc Nup98-96 Spt-I GLaz sea fabp jar aqz kraken CG4291 Ogdh Cpr73D CG13868 Taldo
CG3735 CG42788 Fhos Rsbp15 CG4860 Lk6 ACOX1 boca Vps13 Rpe olf186-M Mekk1 Aldh stg CG45544 RpL7-like JhI-21 CG34164 Myc Nup93-1 Clic FASN1 cpo Sp7 LanA
udd Cul4 Zasp52 mld Exn fru egr cnc CG1628 fok CG30046 Vti1b Vha100-2 CG46339 CG32032 step ast S CG14450 CG11367 mam Ndae1 sut1 slv prage
Sec61alpha Daxx Lrr47 Fatp1 snRNP-U1-C gukh alpha-Est9 CG43658 Pdi cv-d lola Mbs Imp Swip-1 EMC5 CG9328 Irk1 CG46310 Jupiter CG14710 Moe Pect CG16972 CG18135 N
Btk nmo Pop4 Cerk CG46385 CG5704 TM4SF path fra RN-tre NFAT mthl3 CG10764 GstD1 RasGAP1 tefu Hsc70-4 CG6966 Bsg CG10512 CG31674 gpp Dmtn ftz-f1 CG3961
Shmt CG3726 mor Hel89B l(1)G0196 beta-Man Hipk bmm Tdrd3 Rbfox1 Leash CG14696 chb CG4278 CG5151 Ect3 Cad87A CG31211 CG6847 ttk CG10737 CG6785 CG6770 Doa Unc-76
CG16903 CG2865 mRpL34 Dg inaE CG42394 Ptp99A trol Pka-R2 CG12128 Akr1B alpha-Man-IIb mRpS6 Cip4 CG15399 Reck CG3764 tei pes mthl1 SNRPG Oda CCT5 mdy brk
pigs TAF1B Invadolysin ZnT63C CG14968 CDase raskol CG46306 CG13004 peo CG12744 Tsp42Ee Tsp42Ed Scsalpha2 Dys sty CG17292 l(1)G0320 RpS28b Timp sfl Vps8 CG1572 Rdh1 AsnS
CG8173 rpr Ets21C miple2 Inx2 Cyp309a1 CG13117 Cyt-c-p zip uzip CG8034 Pcd CG34296 Ser coro RapGAP1 Sfxn1-3 MsrA Hexo2 CG17544 Act42A Mical CG3909 Cul5 Bicra
CD98hc Orct CG14982 CG10863 Tfb1 Arc2 Lamp1 GlcAT-S Tlk Rala pyx CG33229 SKIP MYPT-75D CG13784 CG12224 CG31223 Adss SpdS Calr rgr Lnpk Pgant5 CG5828 CG42674
Stat92E Mnr Hsp83 CG14965 Diedel CG2310 capt Tango14 CG31523 Col4a1 CG7149 Npc2a Got2 Ctns Pep Pcyt1 CG32313 Cypl CG5853 Hers spg Apc CG32369 NijA Vha68-2
sba CG31141 red wun cher QC qm Srp19 daw IntS6 Rtel1 mim Rab32 CheB42c Sdc Sara GstE7 GstE6 Nepl20 Nepl19 Rgk1 Rpn13 Kah CtsL1 CG12863
hang AnxB11 kek4 tapas sn mthl5 Hr39 CG31626 Abl pdm3 heca CG17834 ATPsynC RpL41 NaCP60E fbp rost ubl scaf koi Hsp26 Sirup CG7227 CG12730 Rm62
CG10631 Eip63E Nepl4 Slc45-1 CG42240 arr CG34417 Cyp6a17 Pcif1 Sugb Tob pcs fat-spondin Spn CG11686 Ace NK7.1 bdg elB Sik3 CG42855 Smg5 Ance CG42709 CG2201
Nt5b Chd64 firl Strip Gtpx Ubi-p63E Sc2 CG31729 Act5C Klp98A CG31637 CG8003 CG32066 nuf out Plod rau mwh LysB Gip ro T48 Nedd4 CG15365 HmgD
Usp15-31 Pgant1 Frl CG13484 blanks Pez Cpr CG34305 CG14642 nrv2 CG34136 MED19 CG7430 Vrp1 CG12560 RhoGAP71E CG7656 Fim CG5445 vkg JhI-26 CG30099 CG32816 elm Vinc
MED27 Drat jdp Mgstl eater CG42779 ITP fand CG6191 CG45088 ATP8B Tet dock CG3862 CG30324 spirit CG12065 Rrp46 Irp-1B Polr2A CG11699 GstT3 Pgd Cdc14 LanB1
Echs1 hoip Pka-C1 Nagk sgg cnn CG43736 CG10365 larp brat GstT4 Sqor Pisd Atg6 CG9663 CG3277 corto Kdm2 CG42673 GlcT CG2921 Cdep esg RhoGAP93B CG5541
fwd nebu klar RhoU Naxe BORCS6 Kr-h1 Gyc76C CG42637 dve spir drongo Dgp-1 hppy mgl Hydr2 AMPdeam Sxl Ire1 Mrm2 Sgsh AnxB10 Mcad Ank2 Mondo
LKRSDH CG9171 GstE11 crc yip2 LRR Coq9 CG30496 Map205 rols Ubi-p5E CG5958 Vha16-1 peb CG9360 tsh Tctp SdhC kek5 Uba1 ph-p Pld stck Syp Debcl
sni Trxr1 SREBP CG32243 CG11357 SamDC CG3638 bowl lili CG34150 cue Psa CG10348 CG1850 pAbp Ccdc85 Pak3 CG10405 alpha-Est8 Hsp70Bc trbl dnc Xrp1 CG2991 pelo
Hmbs CG2211 AOX3 l(1)G0469 Prp16 Syx1A CG5535 CG15784 Tina-1 Lmpt Yeti nudC CG9674 RpL30 CG10011 Adsl fal Spn42Da Trim9 Sur-8 Cyp9c1 Strica simj Hr3 CG46321
